Organism: Rattus norvegicus
Source: Gene Ontology annotations
Aspect: biological process
Evidence codes: IBA biological aspect of ancestor; IEA electronic annotation; ISO sequence orthology; ISS sequence or structural similarity

Genes annotated directly (6):
- Ripk1 (receptor interacting serine/threonine kinase 1): acts upstream of or within, ISO | involved in, ISS; IEA; ISO
- Ripk3 (receptor-interacting serine-threonine kinase 3): acts upstream of or within, ISO | involved in, ISS; IEA; ISO
- Cyld (CYLD lysine 63 deubiquitinase): acts upstream of or within, ISO | involved in, IBA
- Ipmk (inositol polyphosphate multikinase): involved in, ISS; ISO
- Trpm7 (transient receptor potential cation channel, subfamily M, member 7): involved in, ISS; ISO
- Pgam5 (PGAM family member 5, mitochondrial serine/threonine protein phosphatase): involved in, ISO

Genes annotated directly: involved in, IEA; ISO (5):
- Birc2 (baculoviral IAP repeat-containing 2)
- Birc3 (baculoviral IAP repeat-containing 3)
- Faslg (Fas ligand)
- Itpk1 (inositol-tetrakisphosphate 1-kinase)
- Mlkl (mixed lineage kinase domain like pseudokinase)

Genes annotated directly: acts upstream of or within, ISO (4):
Nlrp6, Ppif, Pygl, Tp53

Further genes annotated to more specific terms (5):
- Fadd (Fas associated via death domain)
- Fas (Fas cell surface death receptor)
- Tlr3 (toll-like receptor 3)
- Tnf (tumor necrosis factor)
- Zbp1 (Z-DNA binding protein 1)

GO term: necroptotic process
A programmed necrotic cell death process which begins when a cell receives a signal (e.g. a ligand binding to a death receptor or to a Toll-like receptor), and proceeds through a series of biochemical events (signaling pathways), characterized by activation of receptor-interacting serine/threonine-protein kinase 1 and/or 3 (RIPK1/3, also called RIP1/3) and by critical dependence on mixed lineage kinase domain-like (MLKL), and which typically lead to common morphological features of necrotic cell death. The process ends when the cell has died. The process is divided into a signaling phase, and an execution phase, which is triggered by the former.
Identifier: GO:0070266
Synonyms: RIPK1-mediated regulated necrosis
Parent terms: is a programmed necrotic cell death
Child terms with annotated genes: necroptotic signaling pathway (9); execution phase of necroptosis (2); ripoptosome assembly involved in necroptotic process (3)
